# pheromone receptor activity

Organism: Bos taurus
Source: Gene Ontology annotations
Aspect: molecular function
Evidence codes: IEA electronic annotation

Combining with a pheromone to initiate a change in cell activity. A pheromone is a substance used in olfactory communication between organisms of the same species eliciting a change in sexual or social behavior.

Genes annotated directly: enables, IEA (10):
- A0A3Q1LY11
- A0A3Q1MD42
- A0A3Q1NEE9
- BOSTAUV1R414 (vomeronasal 1 receptor bosTauV1R414)
- BOSTAUV1R416 (vomeronasal 1 receptor bosTauV1R416)
- BOSTAUV1R418 (vomeronasal 1 receptor bosTauV1R418)
- F1MT34
- F1N263
- F1N7L2
- LOC112442216 (vomeronasal type-1 receptor 4-like)

Identifier: GO:0016503
Parent terms: is a G protein-coupled receptor activity
